Gene list: ubiquitin-modified protein reader activity
Species: Homo sapiens
Database: Harmonizome dataset GO Molecular Function Annotations 2025
Link: http://amigo.geneontology.org/amigo/term/GO:0140036
Set type: molecular function
Association: gene-molecular function associations from curated gene annotations
Measurement: association by literature curation

Genes (18):
- ANKRD13B (ankyrin repeat domain 13B)
- TP53BP1 (tumor protein p53 binding protein 1)
- BRCA1 (BRCA1 DNA repair associated)
- RNF169 (ring finger protein 169)
- FAN1 (FANCD2 and FANCI associated nuclease 1)
- FAAP20 (FA core complex associated protein 20)
- UIMC1 (ubiquitin interaction motif containing 1)
- BARD1 (BRCA1 associated RING domain 1)
- DNAJC2 (DnaJ heat shock protein family (Hsp40) member C2)
- ANKRD13A (ankyrin repeat domain 13A)
- ZNF260 (zinc finger protein 260)
- VCP (valosin containing protein)
- DNAJB2 (DnaJ heat shock protein family (Hsp40) member B2)
- CCDC38 (coiled-coil domain containing 38)
- SQSTM1 (sequestosome 1)
- USP15 (ubiquitin specific peptidase 15)
- PEX6 (peroxisomal biogenesis factor 6)
- ANKRD13D (ankyrin repeat domain 13D)
